Organism: Homo sapiens
Source: Harmonizome dataset HPO Gene-Disease Associations
Set type: phenotype
Association: gene-phenotype associations by mapping disease genes to disease phenotypes
Measurement: association by data aggregation

Genes (31):
- CACNB2 (calcium voltage-gated channel auxiliary subunit beta 2)
- CACNA1C (calcium voltage-gated channel subunit alpha1 C)
- SCN5A (sodium voltage-gated channel alpha subunit 5)
- CAV3 (caveolin 3)
- TRPM4 (transient receptor potential cation channel subfamily M member 4)
- KCNH2 (potassium voltage-gated channel subfamily H member 2)
- GMPPB (GDP-mannose pyrophosphorylase B)
- GPD1L (glycerol-3-phosphate dehydrogenase 1 like)
- NKX2-5 (NK2 homeobox 5)
- TMEM43 (transmembrane protein 43)
- SCN4B (sodium voltage-gated channel beta subunit 4)
- ANK2 (ankyrin 2)
- KCNE1 (potassium voltage-gated channel subfamily E regulatory subunit 1)
- CAVIN1 (caveolae associated protein 1)
- KCNJ2 (potassium inwardly rectifying channel subfamily J member 2)
- SCN1B (sodium voltage-gated channel beta subunit 1)
- DCAF17 (DDB1 and CUL4 associated factor 17)
- KCNJ5 (potassium inwardly rectifying channel subfamily J member 5)
- KCNE3 (potassium voltage-gated channel subfamily E regulatory subunit 3)
- KCNQ1 (potassium voltage-gated channel subfamily Q member 1)
- AKAP9 (A-kinase anchoring protein 9)
- HCN4 (hyperpolarization activated cyclic nucleotide gated potassium channel 4)
- KCNA5 (potassium voltage-gated channel subfamily A member 5)
- GAA (alpha glucosidase)
- FXN (frataxin)
- MECP2 (methyl-CpG binding protein 2)
- SNTA1 (syntrophin alpha 1)
- SCN3B (sodium voltage-gated channel beta subunit 3)
- KCNE2 (potassium voltage-gated channel subfamily E regulatory subunit 2)
- DNAJC19 (DnaJ heat shock protein family (Hsp40) member C19)
- PRKAG2 (protein kinase AMP-activated non-catalytic subunit gamma 2)

Set: abnormal ekg
Link: http://compbio.charite.de/hpoweb/showterm?id=HP:0003115
